Organism: Homo sapiens
Source: CellMarker 2.0
Tissue: Peripheral blood
Condition: Head and neck squamous cell carcinoma

Marker genes (1):
- CD27 (CD27 molecule): experiment (PMID 35392082)

Cell type: Memory-like B cell, Peripheral blood, Head and neck squamous cell carcinoma
Papers: Human B Cells Mediate Innate Anti-Cancer Cytotoxicity Through Concurrent Engagement of Multiple TNF Superfamily Ligands. Frontiers in immunology 2022 (PMID 35392082)
